microRNA set: RP11-662I13.2
Species: Homo sapiens
Database: miEAA, NPInter precursor

microRNAs (1):
hsa-mir-451a
